Organism: Danio rerio
Source: Gene Ontology annotations
Aspect: biological process
Evidence codes: IBA biological aspect of ancestor; IEA electronic annotation; ISS sequence or structural similarity

Genes annotated directly (3):
- kat8 (lysine acetyltransferase 8): involved in, IEA
- kansl3 (KAT8 regulatory NSL complex subunit 3): involved in, ISS
- mtres1: involved in, IBA

Further genes annotated to more specific terms (1):
- tefm

GO term: regulation of mitochondrial transcription
Any process that modulates the frequency, rate or extent of transcription occurring in the mitochondrion.
Identifier: GO:1903108
Synonyms: regulation of transcription from mitochondrial promoter
Parent terms: is a regulation of DNA-templated transcription; is a regulation of mitochondrial gene expression
Regulates: regulates mitochondrial transcription
Child terms with annotated genes: positive regulation of mitochondrial transcription (1)
